ZEB1-AS1 (ZEB1 antisense RNA 1)
Homo sapiens, LncTarD

Positively regulated targets (13):
- VIM (vimentin): Cervical cancer, cell migration(+);cell invasion(+);epithelial to mesenchymal transition(+); PMID 30253398
- ITGB1 (integrin subunit beta 1): Malignant glioma, epithelial to mesenchymal transition(+); PMID 27589728
- HOXB8 (homeobox B8): Cholangiocarcinoma, ceRNA(miR-133b), prognosis;cell proliferation(+);cell invasion(+);cell stemness(+); PMID 31978895
- ETS1 (ETS proto-oncogene 1, transcription factor): Atherosclerosis, ceRNA(miR-590-5p), TGF-beta/SMAD signaling pathway(+);cell injury(+); PMID 33818551
- TRIB2 (tribbles pseudokinase 2): Pancreatic cancer, ceRNA(miR-505-3p), cancer progression(+);tumorigenesis(+); PMID 32513531
- BMP7 (bone morphogenetic protein 7): Kidney disease, ceRNA(miR-216-5p), epithelial to mesenchymal transition(-);fibrotic(-); PMID 32294702
- CDH2 (cadherin 2): Cervical cancer, cell migration(+);cell invasion(+);epithelial to mesenchymal transition(+); Malignant glioma, epithelial to mesenchymal transition(+); PMID 30253398, 27589728
- MAPK1 (mitogen-activated protein kinase 1): Cervical cancer, cell migration(+);cell invasion(+);epithelial to mesenchymal transition(+); PMID 30253398
- PAK2 (p21 (RAC1) activated kinase 2): Colon adenocarcinoma, ceRNA(miR-455-3p), cell migration(+);cell growth(+); PMID 31828845
- ZEB1 (zinc finger E-box binding homeobox 1): Non-small cell lung cancer, ceRNA(miR-409-3p), cancer progression(+);cell growth(+);apoptosis process(-); Cervical cancer, cell invasion(+);epithelial to mesenchymal transition(+); Prostate cancer, histone modification, cell proliferation(+);cell migration(+); Malignant glioma, epithelial to mesenchymal transition(+); Hepatocellular carcinoma, epithelial to mesenchymal transition(+);cell metastasis(+); Pulmonary fibrosis, ceRNA(miR-141-3p), cancer progression(+); Glioma, ceRNA(miR-200c), cancer progression(+); Intrahepatic cholangiocarcinoma, ceRNA(miR-200a), cell proliferation(+);cell migration(+);cell invasion(+);cell growth(+);tumorigenesis(+);epithelial to mesenchymal transition(+); Urinary bladder cancer, cell proliferation(+);cell invasion(+);cell migration(+); Oesophageal squamous cell carcinoma, cell proliferation(+);cell invasion(+);tumor growth(+); PMID 30448056, 30425516, 28830551, 27589728, 26073087, 30755599, 30662595, 32236578, 31115480, 31638344
- STAT3 (signal transducer and activator of transcription 3): B-cell acute lymphocytic leukemia, prognosis(-); Non-small cell lung cancer, cell proliferation(+);cell migration(+);apoptosis process(-);prognosis(-); PMID 28861713, 30626729
- MMP9 (matrix metallopeptidase 9): Malignant glioma, epithelial to mesenchymal transition(+); PMID 27589728
- MMP2 (matrix metallopeptidase 2): Malignant glioma, epithelial to mesenchymal transition(+); PMID 27589728

Negatively regulated targets (9):
- BAX (BCL2 associated X, apoptosis regulator): Malignant glioma, apoptosis process(-); PMID 27589728
- BCL2 (BCL2 apoptosis regulator): Malignant glioma, apoptosis process(-); PMID 27589728
- CCND1 (cyclin D1): Malignant glioma, cell cycle(+); PMID 27589728
- CDH1 (cadherin 1): Cervical cancer, cell migration(+);cell invasion(+);epithelial to mesenchymal transition(+); Malignant glioma, epithelial to mesenchymal transition(+); PMID 30253398, 27589728
- CDK2 (cyclin dependent kinase 2): Malignant glioma, cell cycle(+); PMID 27589728
- ID1 (inhibitor of DNA binding 1): Non-small cell lung cancer, cell proliferation(+);cell migration(+);apoptosis process(-);prognosis(-); PMID 30626729
- miR-200s: Osteosarcoma, sponge, cell proliferation(+);cell migration(+); PMID 28075045
- miR-335-5p: Gastric cancer, sponge, cell proliferation(+);cell invasion(+); PMID 29215918
- MIR23C (microRNA 23c): Hepatocellular carcinoma, sponge, cancer progression(+); PMID 33865414
